Organism: Homo sapiens
Source: Harmonizome dataset DisGeNET Gene-Disease Associations
Set type: disease
Association: gene-disease associations curated from genetic association studies
Measurement: genetic association by data aggregation from genome-wide association and other genetic association studies

Genes (12):
- COX5A (cytochrome c oxidase subunit 5A)
- COX8A (cytochrome c oxidase subunit 8A)
- CPOX (coproporphyrinogen oxidase)
- FBXL4 (F-box and leucine rich repeat protein 4)
- MT-CO1 (mitochondrially encoded cytochrome c oxidase I)
- OGDH (oxoglutarate dehydrogenase)
- PDHA1 (pyruvate dehydrogenase E1 subunit alpha 1)
- PDHX (pyruvate dehydrogenase complex component X)
- PDX1 (pancreatic and duodenal homeobox 1)
- PET100 (PET100 cytochrome c oxidase chaperone)
- PTGS1 (prostaglandin-endoperoxide synthase 1)
- RMND1 (required for meiotic nuclear division 1 homolog)

Set: Congenital Lactic Acidosis
A form of lactic acidemia with congenital onset. (Human Phenotype Ontology, HP_0004902)
Link: https://www.disgenet.org/browser/0/1/0/C4025276
